Organism: Homo sapiens
Source: Human Phenotype Ontology gene annotations

Genes with this phenotype in their diseases (1):
- GBA2 (glucosylceramidase beta 2): hereditary spastic paraplegia 46 (OMIM:614409)

Phenotype: Upper limb dysmetria
A lack of coordination of arm movement manifested by undershoot or overshoot of the intended position of the arm.
Identifier: HP:0020036
Parent terms: is a Limb dysmetria
